GO term: farnesyl diphosphate catabolic process
Species: Sus scrofa
Database: Gene Ontology annotations
Description: The chemical reactions and pathways resulting in the breakdown of farnesyl diphosphate.
Identifier: GO:0045339
Synonyms: farnesyl diphosphate breakdown; farnesyl diphosphate catabolism; farnesyl diphosphate degradation
Parent terms: is a phospholipid catabolic process; is a terpenoid catabolic process; is a farnesyl diphosphate metabolic process
Aspect: biological process
Evidence codes: IEA electronic annotation

Genes annotated directly (1):
- PLPP6: involved in, IEA
